Organism: Homo sapiens
Source: Enrichr library Jensen DISEASES
Set type: genes associated with a disease
Resource: http://diseases.jensenlab.org/

Genes (39):
- BGLAP (bone gamma-carboxyglutamate protein)
- ADCY10 (adenylate cyclase 10)
- SLC2A2 (solute carrier family 2 member 2)
- CLDN16 (claudin 16)
- OCRL (OCRL inositol polyphosphate-5-phosphatase)
- NADSYN1 (NAD synthetase 1)
- ATP6V0A4 (ATPase H+ transporting V0 subunit a4)
- PTH (parathyroid hormone)
- CYP24A1 (cytochrome P450 family 24 subfamily A member 1)
- DMP1 (dentin matrix acidic phosphoprotein 1)
- SPP1 (secreted phosphoprotein 1)
- CYP2R1 (cytochrome P450 family 2 subfamily R member 1)
- ENPP1 (ectonucleotide pyrophosphatase/phosphodiesterase 1)
- SPTA1 (spectrin alpha, erythrocytic 1)
- VDR (vitamin D receptor)
- HEBP1 (heme binding protein 1)
- FGF23 (fibroblast growth factor 23)
- IBSP (integrin binding sialoprotein)
- GC (GC vitamin D binding protein)
- MEPE (matrix extracellular phosphoglycoprotein)
- GALNT3 (polypeptide N-acetylgalactosaminyltransferase 3)
- SFRP4 (secreted frizzled related protein 4)
- C10orf88 (chromosome 10 open reading frame 88)
- HR (HR lysine demethylase and nuclear receptor corepressor)
- S100G (S100 calcium binding protein G)
- SLC34A1 (solute carrier family 34 member 1)
- SKA1 (spindle and kinetochore associated complex subunit 1)
- DSPP (dentin sialophosphoprotein)
- EMP1 (epithelial membrane protein 1)
- SLC34A3 (solute carrier family 34 member 3)
- CALCA (calcitonin related polypeptide alpha)
- TRPV5 (transient receptor potential cation channel subfamily V member 5)
- PHEX (phosphate regulating endopeptidase X-linked)
- CYP27B1 (cytochrome P450 family 27 subfamily B member 1)
- FAH (fumarylacetoacetate hydrolase)
- CLCN5 (Cl-/H+ antiporter 5)
- ALPL (alkaline phosphatase, biomineralization associated)
- FAM20C (FAM20C golgi associated secretory pathway kinase)
- TRPV6 (transient receptor potential cation channel subfamily V member 6)

Gene set: Rickets
